primary alcohol catabolic process
Homo sapiens, Harmonizome dataset GO Biological Process Annotations 2023

The chemical reactions and pathways resulting in the breakdown of primary alcohols. A primary alcohol is any alcohol in which a hydroxy group, -OH, is attached to a saturated carbon atom which has either three hydrogen atoms attached to it or only one other carbon atom and two hydrogen atoms attached to it. (Gene Ontology, GO_0034310)

Link: http://amigo.geneontology.org/amigo/term/GO_0034310
Set type: biological process
Association: gene-biological process associations from curated gene annotations
Measurement: association by literature curation

Genes (10):
- AKR1B10 (aldo-keto reductase family 1 member B10)
- AKR1C3 (aldo-keto reductase family 1 member C3)
- HAO1 (hydroxyacid oxidase 1)
- SULT1A1 (sulfotransferase family 1A member 1)
- SULT1A2 (sulfotransferase family 1A member 2)
- SULT1A3 (sulfotransferase family 1A member 3)
- SULT1B1 (sulfotransferase family 1B member 1)
- SULT1C4 (sulfotransferase family 1C member 4)
- SULT1E1 (sulfotransferase family 1E member 1)
- SULT2A1 (sulfotransferase family 2A member 1)
